Organism: Homo sapiens
Source: miEAA, GO Annotations indirect mature

microRNAs (36):
- hsa-miR-6856-3p
- hsa-miR-128-3p
- hsa-miR-4741
- hsa-miR-6715b-5p
- hsa-miR-6876-5p
- hsa-miR-762
- hsa-miR-4498
- hsa-miR-6831-5p
- hsa-miR-23b-5p
- hsa-miR-4673
- hsa-miR-3147
- hsa-miR-4690-3p
- hsa-miR-4674
- hsa-miR-3915
- hsa-miR-5001-5p
- hsa-miR-5088-3p
- hsa-miR-519e-5p
- hsa-miR-6829-5p
- hsa-miR-3190-3p
- hsa-miR-515-5p
- hsa-miR-3620-5p
- hsa-miR-1587
- hsa-miR-379-5p
- hsa-miR-3927-3p
- hsa-miR-4656
- hsa-miR-4476
- hsa-miR-4492
- hsa-miR-766-3p
- hsa-miR-4269
- hsa-miR-3925-3p
- hsa-miR-5685
- hsa-miR-4645-5p
- hsa-miR-4675
- hsa-miR-3928-3p
- hsa-miR-3529-5p
- hsa-miR-4524b-3p

microRNA set: proline catabolic process (GO:0006562)
